TBP (TATA-box binding protein)
Homo sapiens, ChEA3 tissue library, brain

Content: genes co-expressed with the factor in samples of this tissue

Co-expressed genes (300):
RP11-1081L13.3, NASP, LSM12, ILF2, HMGB1P38, SRSF6, H2AZ1, TMSB15A, ZNF286A, PSMB5, UBE2T, MMS22L, PSMB6, BARD1, ANKRD10, DYNLT1, EIF4ENIF1, CNOT9, NUP107, XRRA1, APEX1, EIF2S3, NUP37, SNRPE, CENPK,
RFC5, ZNF714, LDHB, PSMB3, SET, HNRNPR, SRSF10, CASP2, XRCC5, SRP9, POGLUT1, ATP6V0D2, SMC3, HMGN2, RPL5, EIF1AD, AC022182.2, MORF4L1, TMEM33, AC005189.6, CDC123, CKS2, HMGB2, HNRNPA1, RBBP4P1,
MAPK1IP1L, YTHDF2, CAPZA1, RFC3, C18orf54, TOB1, SRSF3, RP11-356O24.1, SLX4IP, PABPC1P13, IZUMO2, THRAP3, CWF19L1, CHP1, FANCD2, TRA2A, DDX47, DCLRE1C, RP11-467L19.8, PSMB1, RRM1, AASS, CSRP2, LDHAL6CP, USP3,
RUVBL1, ALG8, TRIM59, C2orf68, COMMD1, PPAT, SNRPGP10, ZNF286B, ZWINT, GTF2F2, DERL2, TAF9, H3P6, MTPAP, PAFAH1B3, HNRNPF, CCNB2, CBX5, ORC6, RAN, SRSF7, ARF6, CSNK1A1, STIL, CEP57,
TOR1AIP2, BTF3L4P4, CCT5, STMN1, CDKAL1, RARS2, SEPTIN7P7, MCM3, PLAGL1, NUDT19, HELLS, ZNF43, GPN1, CDV3, TMEM209, SARNP, ANP32E, SUPT16H, NUSAP1, PRDX3, ARID2, ORMDL2, KCNJ8, TSPAN6, PAFAH1B2,
NLRP12, FDFT1, WTAP, GSTP1, ASMT, RBM4, EYA3, DCUN1D1, KIF22, RO60, CKS1B, DDX39A, PSMD11, NOP10, HMGB1, MIER1, PSMA6, RP1-76C18.1, ACY1, ACAT2, COMMD10, AEBP2, C6orf62, SINHCAF, COMMD2,
OSTC, CCNB1, BIRC5, SKIDA1, PSAT1, SLC30A7, OFD1, IAH1, ZNF738, RPL3, EXOSC8, GLYATL1, ERV3-1, EIF3L, LCOR, RP11-572P18.1, TCAM1P, MTF2, C1orf56, ZIC2, KPNA2, PAICS, HAUS1, MAD2L1, BAG4,
BRCA2, TECRL, PDE6A, EIF4E, TMEM236, LBR, DFFA, EIF3M, RP1-172N19.4, TGFBR1, RAB8A, HAT1, AC073551.1, CNIH4, MDM4, PPP1CB, HSD17B7, TMEM106C, TMEM41B, MIDEAS, DNTTIP2, C14orf119, WEE1, NEK2P4, MAP1B,
NPM1, CCDC14, REST, DPYSL2, SUMO2, SAR1A, FBXO48, HMGXB4, PHPT1, XRN2, SS18L2, NONO, SNRNP40, ATAD5, PRIM1, RP11-234B24.6, CSTF1, NR6A1, ZNF570, CTRC, SETP9, CCDC150, DTL, PDCL3P5, SRBD1,
DGUOK, ZNF93, ZFHX4, UBE2G1, POLG2, RBM23, RAD51C, RPLP0, EEF1A1, CPSF3, DCAF13, ACTG1P9, TGIF2, NUP160, CHEK2, ETNK1, NHSL1, RP11-326C3.16, NIBAN3, PSMA3, PARD6B, NRM, COPS8, BLM, CTC-359D24.3,
PATE4, TGIF1, ERVMER34-1, OLA1P3, NDC80, RPS16P9, UBE2C, C9orf72, CPNE1, CNEP1R1, PCNA, PAN3, IMPDH2, ZGRF1, MLLT10, SLC5A1, QTRT2, HTRA4, INTS7, PARPBP, HNRNPC, TAF1B, MAPRE1, KCNE1, AURKB,
RP11-553P9.1, MELK, ATIC, RPS3, RP5-1132H15.2, TUBB, RP11-515E23.1, RMI1, SAP130, TRAPPC2, DAD1, NUP43, PTP4A1P7, COPS3, BUB1B, XRCC6P1, EZH2, RRM2, TMEM60, PTBP2, MCM8, GINS4, RAD51AP1, ARL6IP6, UHRF1
